Organism: Homo sapiens
Source: DisGeNET, all sources
Class: Neoplastic Process

Score 0.1 to 0.3 (2):
BCL2 MYC

Score below 0.1, mostly text-mined (12):
BCL6, CD79A, CDKN2A, HSP90AA1, IGH, JAK2, LMO2, NOS1, NOS2, STAT3, TCHH, ABCB6

Disease: High grade B-cell lymphoma
UMLS: C0456863
